Organism: Xenopus tropicalis
Source: Alliance of Genome Resources disease annotations
Evidence codes: IEA electronic annotation

Associated genes (1):
- ecm1 (extracellular matrix protein 1): implicated via orthology, IEA based on ECM1 (Hsa)

Disease: lipoid proteinosis
An autosomal recessive disorder characterized by glassy degenerative thickening (hyalinosis) of SKIN; MUCOSA; and certain VISCERA. This disorder is caused by mutation in the extracellular matrix protein 1 gene (ECM1). Clinical features include hoarseness and skin eruption due to widespread deposition of HYALIN.
Identifier: DOID:14498
Synonyms: hyalinosis cutis et mucosae; lipid proteinosis; lipoidproteinosis; Lipoid Proteinosis of Urbach and Wiethe; lipoproteinosis; Urbach-Wiethe disease
Parent terms: is a lipid metabolism disorder; is a Genetic Skin Diseases; is a Hoarseness
